Tcf4 (transcription factor 4)
Mus musculus, TFLink, small-scale evidence

Targets (19):
- Id2 (inhibitor of DNA binding 2): inferred by curator [TRRUST]; PMID 29087512, 7589553
- Cdh1 (cadherin 1): inferred by curator [TRRUST]; PMID 19295128, 29087512
- Smc3 (structural maintenance of chromosomes 3): inferred by curator [TRRUST]; PMID 12651860, 29087512
- Notum (notum palmitoleoyl-protein carboxylesterase): inferred by curator [TRRUST]; PMID 29087512, 18429952
- Mitf (melanogenesis associated transcription factor): inferred by curator [TRRUST]; PMID 11382753, 29087512
- Sstr2 (somatostatin receptor 2): inferred by curator [TRRUST]; PMID 29087512, 10207097
- Edn1 (endothelin 1): inferred by curator [TRRUST]; PMID 16291872, 29087512
- Hnf1a (HNF1 homeobox A): inferred by curator [TRRUST]; PMID 29087512, 10489374
- Myc (Myc proto-oncogene, bHLH transcription factor): inferred by curator [TRRUST]; PMID 29087512, 19561604, 15576399
- Id3 (inhibitor of DNA binding 3): inferred by curator [TRRUST]; PMID 20947825, 29087512
- Cops5 (COP9 signalosome subunit 5): inferred by curator [TRRUST]; PMID 29087512, 18593980
- Fn1 (fibronectin 1): inferred by curator [TRRUST]; PMID 29087512, 15578569
- Cd44 (CD44 antigen): inferred by curator [TRRUST]; PMID 10027409, 29087512
- Ptgs2 (prostaglandin-endoperoxide synthase 2): inferred by curator [TRRUST]; PMID 14552705, 29087512
- Acta2 (actin alpha 2, smooth muscle, aorta): inferred by curator [TRRUST]; PMID 29087512, 12663487
- Hmga1 (high mobility group AT-hook 1): inferred by curator [TRRUST]; PMID 22961697, 29087512
- Plaur (plasminogen activator, urokinase receptor): inferred by curator [TRRUST]; PMID 29087512, 14990988
- Cdx2 (caudal type homeobox 2): inferred by curator [TRRUST]; PMID 29087512, 18655789
- Fgf18 (fibroblast growth factor 18): inferred by curator [TRRUST]; PMID 29087512, 17158875
